glucosamine-6-phosphate deaminase activity
Candida tropicalis MYA-3404, Gene Ontology annotations

Catalysis of the reaction: D-glucosamine 6-phosphate + H2O = beta-D-fructose 6-phosphate + NH4.

Identifier: GO:0004342
Parent terms: is a deaminase activity
Aspect: molecular function
Evidence codes: IEA electronic annotation

Genes annotated directly (1):
- NAG1 (Nag1p): enables, IEA
